detoxification
Arabidopsis thaliana, Gene Ontology annotations

Any process that reduces or removes the toxicity of a toxic substance. These may include transport of the toxic substance away from sensitive areas and to compartments or complexes whose purpose is sequestration of the toxic substance.

Identifier: GO:0098754
Parent terms: is a biological_process; part of response to toxic substance
Child terms with annotated genes: toxin catabolic process (46); detoxification of nitrogen compound (5); detoxification of inorganic compound (18); detoxification of arsenic-containing substance (3); cellular detoxification (196); xenobiotic detoxification by transmembrane export across the plasma membrane (50)
Aspect: biological process
Further genes annotated only to more specific terms: 307
Evidence codes: IDA direct assay

Genes annotated directly (1):
- DOGT1 (don-glucosyltransferase 1): involved in, IDA PMID:12970342
